axo-dendritic transport
Mus musculus, Gene Ontology annotations

The directed movement of organelles or molecules along microtubules in neuron projections.

Identifier: GO:0008088
Parent terms: is a transport along microtubule
Child terms with annotated genes: axonal transport (71); dendritic transport (22); axo-dendritic protein transport (14); slow axonal transport (1)
Aspect: biological process
Evidence codes: IBA biological aspect of ancestor; IEA electronic annotation; IGI genetic interaction; IMP mutant phenotype; ISO sequence orthology; ISS sequence or structural similarity

Genes annotated directly (12):
- Bsn (bassoon): involved in, ISO
- Spg11 (SPG11, spatacsin vesicle trafficking associated): acts upstream of or within, IMP (occurs in cerebral cortex neuron) PMID:24794856 | involved in, ISS; IBA; IEA; ISO
- Mapt (microtubule-associated protein tau): acts upstream of or within, IGI with App (occurs in CNS neuron (sensu Vertebrata); occurs in hippocampus) PMID:20829454
- Kif3b (kinesin family member 3B): involved in, IEA
- Klc1 (kinesin light chain 1): acts upstream of or within, IMP (occurs in neuron; occurs in sciatic nerve) PMID:11740561; IMP (occurs in neuron; occurs in corpus callosum) PMID:11740561; IMP PMID:16301330 | involved in, IEA
- Klc2 (kinesin light chain 2): acts upstream of or within, IMP PMID:16301330 | involved in, IEA
- Nefm (neurofilament, medium polypeptide): acts upstream of or within, IMP (occurs in neuron; occurs in spinal cord) PMID:10461886
- Klc3 (kinesin light chain 3): acts upstream of or within, IMP PMID:16301330 | involved in, IEA
- Klc4 (kinesin light chain 4): involved in, IEA
- Hspa8 (heat shock protein family A (Hsp70) member 8): involved in, IEA
- Htt (huntingtin): acts upstream of or within, IMP PMID:15340079
- App (amyloid beta precursor protein): acts upstream of or within, IMP (occurs in neuron; occurs in sciatic nerve) PMID:11740561; IMP (occurs in neuron; occurs in corpus callosum) PMID:11740561; IGI with Mapt (occurs in CNS neuron (sensu Vertebrata); occurs in hippocampus) PMID:20829454

Further genes annotated to more specific terms (86):
- Actr10 (ARP10 actin-related protein 10)
- Agbl4 (ATP/GTP binding protein-like 4)
- Agtpbp1 (ATP/GTP binding protein 1)
- Ank3 (ankyrin 3, epithelial)
- Ap3b1 (adaptor-related protein complex 3, beta 1 subunit)
- Ap3b2 (adaptor-related protein complex 3, beta 2 subunit)
- Ap3d1 (adaptor-related protein complex 3, delta 1 subunit)
- Ap3m1 (adaptor-related protein complex 3, mu 1 subunit)
- Ap3m2 (adaptor-related protein complex 3, mu 2 subunit)
- Ap3s1 (adaptor-related protein complex 3, sigma 1 subunit)
- Ap3s2 (adaptor-related protein complex 3, sigma 2 subunit)
- Arl8a (ADP-ribosylation factor-like 8A)
- Arl8b (ADP-ribosylation factor-like 8B)
- Armc10 (armadillo repeat containing 10)
- Armcx1 (armadillo repeat containing, X-linked 1)
- Armcx2 (armadillo repeat containing, X-linked 2)
- Armcx3 (armadillo repeat containing, X-linked 3)
- Armcx6 (armadillo repeat containing, X-linked 6)
- Atg16l1 (autophagy related 16 like 1)
- Atg5 (autophagy related 5)
- Bloc1s1 (biogenesis of lysosomal organelles complex-1, subunit 1)
- Bloc1s2 (biogenesis of lysosomal organelles complex-1, subunit 2)
- Bloc1s3 (biogenesis of lysosomal organelles complex-1, subunit 3)
- Bloc1s4 (biogenesis of lysosomal organelles complex-1, subunit 4, cappuccino)
- Bloc1s5 (biogenesis of lysosomal organelles complex-1, subunit 5, muted)
- Bloc1s6 (biogenesis of lysosomal organelles complex-1, subunit 6, pallidin)
- Caly (calcyon neuron-specific vesicular protein)
- Cttn (cortactin)
- Dlg2 (discs large MAGUK scaffold protein 2)
- Dst (dystonin)
- Dtnbp1 (dystrobrevin binding protein 1)
- Dync1h1 (dynein cytoplasmic 1 heavy chain 1)
- Flot2 (flotillin 2)
- Hap1 (huntingtin-associated protein 1)
- Hdac6 (histone deacetylase 6)
- Hif1a (hypoxia inducible factor 1, alpha subunit)
- Hnrnpu (heterogeneous nuclear ribonucleoprotein U)
- Hsbp1 (heat shock factor binding protein 1)
- Hspb1 (heat shock protein family B (small) member 1)
- Kif17 (kinesin family member 17)
- Kif1a (kinesin family member 1A)
- Kif1b (kinesin family member 1B)
- Kif1c (kinesin family member 1C)
- Kif21a (kinesin family member 21A)
- Kif21b (kinesin family member 21B)
- Kif2a (kinesin family member 2A)
- Kif3a (kinesin family member 3A)
- Kif5a (kinesin family member 5A)
- Kif5b (kinesin family member 5B)
- Kif5c (kinesin family member 5C)
- Kifap3 (kinesin-associated protein 3)
- Kifc2 (kinesin family member C2)
- Madd (MAP-kinase activating death domain)
- Map1a (microtubule-associated protein 1 A)
- Map6 (microtubule-associated protein 6)
- Mapk8ip3 (mitogen-activated protein kinase 8 interacting protein 3)
- Mecp2 (methyl CpG binding protein 2)
- Mgarp (mitochondria localized glutamic acid rich protein)
- Myo5a (myosin VA)
- Ndel1 (nudE neurodevelopment protein 1 like 1)
- Nefh (neurofilament, heavy polypeptide)
- Nefl (neurofilament, light polypeptide)
- Neto1 (neuropilin (NRP) and tolloid (TLL)-like 1)
- Pafah1b1 (platelet-activating factor acetylhydrolase, isoform 1b, subunit 1)
- Pura (purine rich element binding protein A)
- Rab17 (RAB17, member RAS oncogene family)
- Rab21 (RAB21, member RAS oncogene family)
- Rab27b (RAB27B, member RAS oncogene family)
- Rabgef1 (RAB guanine nucleotide exchange factor (GEF) 1)
- Septin9 (septin 9)
- Sfpq (splicing factor proline/glutamine rich (polypyrimidine tract binding protein associated))
- Snapin (SNAP-associated protein)
- Sod1 (superoxide dismutase 1, soluble)
- Spast (spastin)
- Spg7 (SPG7, paraplegin matrix AAA peptidase subunit)
- Stau1 (staufen double-stranded RNA binding protein 1)
- Stau2 (staufen double-stranded RNA binding protein 2)
- Sybu (syntabulin (syntaxin-interacting))
- Terf2 (telomeric repeat binding factor 2)
- Tmem108 (transmembrane protein 108)
- Tmem230 (transmembrane protein 230)
- Trak1 (trafficking protein, kinesin binding 1)
- Trak2 (trafficking protein, kinesin binding 2)
- Trim46 (tripartite motif-containing 46)
- Uchl1 (ubiquitin carboxy-terminal hydrolase L1)
- Wasf1 (WASP family, member 1)
